Transcription factor: WRKY33 (WRKY DNA-binding protein 33) (part 1 of 3)
Species: Arabidopsis thaliana
Database: UniBind robust binding sites
Method: ChIP-seq peaks with a well-placed motif match, within 1000 bases of a transcription start site

Genes with a site, most supported first (6139):
AT1G04680, AT1G05575, CYP71B7, PER4, WAKL4, AT1G17850, AT1G17860, HIK, AT1G18390, AT1G19210, IGMT2, AT1G05653, AT1G21326, SCL1, AT1G05737, PAPP2C, AT1G05767, AT1G22810, AT1G22830, AT1G23710, AT1G24140, AT1G06147, AT1G51790, AT1G51805, AT1G51820,
AT1G51823, AT1G51850, PUP18, AT1G59910, SD1-29, AT1G61420, AT1G61460, AT1G61470, MLO6, AT1G65486, AT1G65845, AT1G65850, CMPG1, AT1G67460, AT1G67470, AT1G67520, CRK3, AT1G71520, AT1G09307, JAZ6, VPS45, AT1G78830, AT2G17760, AT2G18690, RIN13,
AT2G23321, AT2G25735, AT2G25737, KT1, AT2G37540, AT2G08965, WRKY33, MLO12, AT2G39518, AT2G39520, AT2G41640, AT2G44070, CNGC3, AT2G47120, UXS4, GSTF8, AT3G01395, GLR1.1, OBE1, AT3G09830, AT3G15630, AT3G15635, ACT2, AT3G19010, UGT71B6,
AT3G22060, AT3G26910, AT3G28590, AT3G47830, CYP71A21, AT3G49970, HR4, AT3G55430, TPI, AT3G55780, AT3G56720, AT3G08765, AT3G57630, AT3G59695, HLECRK, AT4G01735, AT4G01740, RbcX1, AT4G05018, AT4G08850, AT4G11000, WRKY41, MPK5, AT4G17243, AT4G17250,
PUP7, AT4G18203, AT4G18205, HSF A4A, ChiC, AT4G20735, CRK10, CRK11, CRK24, AT4G23330, HAE, AT4G28703, XTH18, RR10, MRPL11, AT4G09485, CYP81D8, GGT1, AT5G01865, GLR2.5, AT5G15870, AT5G15880, AT5G03295, AT5G21090, AT5G24210,
AT5G25920, AT5G25930, AT5G36925, AT5G39020, AT5G43190, AT5G43450, AT5G43455, AT5G43460, AT5G44565, AT5G44568, AT5G44575, PAT1, AT5G48657, AT5G48660, YSL3, AT5G58720, AT5G60270, SNAP33, AT5G61560, AT5G62865, AT5G64120, PROPEP3, AT5G65920, AT1G01100, IQD18,
CIPK9, CYP78A8, CNGC10, AT1G01350, LEA14, AT1G01540, BPS1, MPK11, AT1G01630, AT1G01670, PUB54, PRD3, PEX11C, AT1G01830, AT1G02030, AT1G02260, AT1G02270, AT1G02350, AT1G02405, AT1G02410, ARFD1A, NIMIN1, ABCB11, AT1G02610, AT1G02620,
CSLD5, TPK1, GSTF7, AT1G03030, AT1G03040, AT1G03050, D27, SPI, MCCA, AT1G03370, AT1G03590, PSB27, AT1G03740, GRXS13, ABCI19, SUVR1, AT1G04390, CKL13, AT1G04500, AT1G04555, AT1G04645, AT1G05136, AT1G05170, UGT75B1, AT1G04397,
AT1G05675, AT1G04407, AT1G05710, AT1G05950, AT1G06002, AT1G06137, MEF3, AT1G04453, TPS7, AT1G06480, CalS7, PDS1, AT1G06590, AT1G06610, AT1G06620, AT1G04507, AT1G04513, AT1G06840, AT1G07040, AT1G07160, AT1G07170, NPC1, UGT71C5, AT1G07280, AT1G07380,
RLP1, SCL14, AT1G07580, AT1G07590, MT1A, AT1G07870, AT1G07885, APX1, AT1G07940, AT1G08050, TGA9, CRT3, HDA08, ALB1, SCRL3, CSD1, AT1G08900, ERD6, AT1G08940, AT1G09520, AT1G09645, AT1G09794, AT1G09932, AT1G09935, HEMA2,
AT1G10040, AT1G10050, AT1G10090, AT1G10180, AT1G10280, AT1G10340, AT1G10410, ACLA-1, AT1G10900, AT1G10990, AT1G11040, AT1G11050, BFN1, AT1G11200, AT1G11210, CRR22, AT1G11300, AT1G11303, MLO2, AT1G04853, CXXS1, AT1G11540, AT1G12211, RPS5, ATBETAFRUCT4,
AT1G12290, MIR472, AT1G12380, AT1G12411, AT1G12440, AT1G12500, RBL6, AT1G12760, RSH2, AT1G12990, ACA.l, RAV1, AT1G13310, AT1G13350, AT1G13510, AT1G13550, AT1G14010, AT1G14020, AT1G14060, AT1G14180, UTR3, AT1G14450, AT1G14455, AT1G14600, AT1G14686,
HB32, TTA1, DL1C, AT1G14890, QSOX1, AT1G15125, ABCG40, AT1G15530, AT1G15540, CYCA2;3, AT1G15625, AT1G15670, AT1G05197, TPL, GOS11, AT1G15885, AT1G15890, AT1G15900, FDM1, CCR1, WAKL2, AT1G16230, AT1G16360, OCT6, AT1G05233,
AT1G05237, AT1G16510, AT1G05247, AT1G16635, AT1G16640, AT1G16670, RABA1b, AT1G16930, KU70, TPS2, AT1G17147, AT1G17150, RLP2, AT1G17350, JAZ5, LOX3, AT1G17640, ATB BETA, VPS46.1, AT1G05323, PEPR2, NUDT4, AT1G18470, TRM3, IBS1,
AT1G18720, PnsB4, AT1G19020, AT1G19025, ARR7, AT1G05467, AT1G19130, AT1G05483, AT1G05487, DA1, AT1G19310, AT1G19330, AT1G19340, RRA3, AT1G19400, PUP14, AT1G19860, AT1G19880, MGH3, AT1G20310, AT1G20500, CAT1, WOX14, AT1G20770, SAUL1,
AT1G05613, AT1G21000, AT1G05617, IGMT1, IGMT3, MIR5999, AT1G05633, IGMT4, WAK2, AT1G21380, AT1G21400, AT1G21550, AT1G21560, AT1G21590, AT1G21680, FBP7, sks8, AT1G22040, TGA3, AT1G22200, TPPC, GRF10, UGT85A1, AT1G22460, AT1G22570,
AT1G22610, A/N-InvD, AT1G22882, AT1G22890, AT1G22900, AT1G22910, HIPP22, FRO3, AT1G23330, AT1G23390, CSLA03, ARF1, AT1G23840, TPS9, AT1G24148, FH4, AT1G24160, IAR4, AT1G24350, AT1G24360, AT1G05903, AT1G24430, ASB1, AT1G25275, TLP10,
AT1G25390, AT1G05963, BBX15, AT1G25460, AT1G25500, AT1G25570, AT1G26100, AT1G05983, ICME-LIKE1, AT1G26130, PERK10, SOFL1, AT1G26270, AT1G26380, AT1G26410, AT1G26420, AT1G26430, UPS5, AT1G26470, AT1G26690, AT1G26773, AT1G26930, AtHB23, AT1G27008, AT1G27020,
AT1G06043, GSTU13, AT1G27330, STZ, ACA1, AT1G27921, BBX13, AT1G28060, AT1G28375, AT1G28600, AT1G29120, AT1G29240, AT1G29290, AT1G29310, ERD2, AT1G29600, AT1G29670, CAD1, AT1G29720, GA2OX2, AT1G06307, AT1G06323, DLAH, MUR4, AT1G30630,
AT1G30640, AT1G30700, AT1G30720, AT1G30730, AT1G30750, AT1G30755, AT1G30757, AT1G30780, JMJ18, PUT1, AT1G31850, XLG3, AT1G32127, IWS1, NHL8, TOM2A, LOL1, AT1G32650, AT1G32660, AT1G33030, NACA5, FAS4, AT1G33590, AT1G33600, AT1G33610,
MES14, AT1G06753, STOP1, AT1G34420, AT1G34750, AT1G35340, AT1G06867, U1.14p, U4.10, AT1G35537, AT1G35560, AT1G35710, AT1G36622, AT1G36640, BZIP60, MIR5024, PRP40A, AT1G47130, AT1G47400, AT1G47655, AT1G47885, RLP7, MYB112, AT1G48330, AT1G48490,
AT1G48510, ENODL6, AT1G48950, AT1G49032, AT1G49450, AT1G50160, SIRB, ALATS, THX, AT1G50325, VIIIA, Y14, AT1G51620, AT1G51670, AT1G07763, AT1G51860, AT1G51915, AT1G51920, LYK3, AT1G52200, AT1G07803, AT1G52330, AT1G52790, AT1G52800, AT1G52860,
AT1G52870, AT1G52900, AT1G53050, AT1G53080, AT1G53100, AT1G53110, GRI, AT1G07873, PPC1, AT1G53325, AT1G53330, AT1G53440, GLY3, NTMC2T6.1, AT1G53625, AT1G07923, AT1G53635, PAE1, GLIP5, AT1G53980, GLIP3, GLL22, EXO70D2, AT1G54460, AT1G08017,
AT1G08027, IDD7, AT1G55240, MIR5635b, EDA11, AT1G55450, AT1G55460, AT1G55690, CSLE1, AT1G55917, SERAT2;1, HAC4, AT1G08087, NAC1, AT1G56060, AT1G56140, AT1G56145, AT1G56423, WRR4, AT1G56540, AT1G56660, AT1G56670, AT1G57630, Cand1, AT1G57700,
BCA6, RLP9, AT1G58220, AT1G58225, AT1G58420, XF1, AT1G58602, AT1G59570, MPK2, AT1G59740, ALA3, AT1G59960, AT1G59970, AT1G60420, AT1G60730, AT1G60740, AT1G60783, AT1G60970, AT1G61105, AT1G08357, TPS04, AT1G61150, MIR842, SC3, AT1G61360,
AT1G61400, AT1G61430, AT1G61440, AT1G61450, AT1G61620, AT1G61750, AT1G08497, AT1G62305, AT1G08507, AT1G62660, AT1G62780, AT1G62790, AT1G08577, AT1G62840, AT1G63130, AT1G08607, AT1G63350, GPX8, BSK7, SPPL2, AT1G63720, AT1G63750, AT1G08637, AT1G63850, AT1G63860,
AT1G63950, AT1G64050, MGL, AT1G64680, G-TMT, AT1G65190, AT1G65240, AT1G65250, PP2-A5, AT1G65481, AT1G65483, AT1G08763, AT1G65490, AT1G65500, LETM2, AT1G65541, AT1G65720, RK1, AT1G65820, PAO4, FMO GS-OX1, AT1G65870, MIR5014a, GAD2, AT1G66080,
AT1G66090, GSR2, AT1G66250, AT1G08823, AT1G08827, ETR1, AT1G66440, AT1G66465, SAG24, ABO3, AR401, AT1G66760, SWEET6, AT1G66780, AT1G66830, AT1G08863, AT1G66920, SVL2, AT1G08887, AT1G67050, MIR414, AT1G67270, AT1G67420, POLA2, AT1G67635,
AT1G67800, SUFE2, AT1G67820, AT1G67850, AT1G67910, AT1G67920, AT1G68400, PDE337, CRF10, AT1G68620, AT1G68630, AT1G68680, AT1G09007, PERK9, IDA, bZIP, WIT2, AT1G69050, AT1G09043, AT1G69150, RPK1, AT1G69360, ELF5A-3, SBH1, AT1G69710,
COX19-2, AT1G69790, AT1G69840, AT1G69910, AT1G70100, AT1G70200, AT1G70250, TPS8, BCA4, AT1G09177, AT1G70420, CRK2, AT1G70590, AT1G70790, AT1G70810, MLP43, CLE17, HB18, AT1G71015, LPR2, RLP11, RLP12, CK1, AT1G71910, AT1G09293,
AT1G09297, AT1G72060, AT1G72220, AT1G09337, AT1G09363, AT1G73020, VPS46.2, PEPR1, AT1G73630, ALPHA DOX2, AT1G73740, AT1G73810, AT1G09417, CLE13, AT1G74010, RLP13, AT1G74360, GSTU10, AT1G74680, AT1G74770, AT1G74780, AT1G74790, AT1G74840, FAB1, AT1G75060,
AT1G75070, ERDL6, AT1G75230, BLH3, UBC16, AT1G09557, CKX5, AT1G75580, AT1G75710, AT1G09577, CLV1, AT1G76065, AT1G76070, AT1G76120, AMY2, AT1G76140, ECH2, AT1G76185, CYCB2;4, FRS4, AT1G76330, AT1G76350, AT1G09623, AT1G76360, AT1G76380,
PUB43, AT1G76440, AT1G76450, AT1G76470, CP12-3, AT1G76580, AT1G09633, AT1G76600, CML38, AT1G76670, ACR3, AT1G77290, AT1G77460, AT1G77660, AT1G77765, AT1G77780, SULTR1;2, PGM, UNE2, AT1G78190, AT1G78200, AT1G09793, AT1G09797, TSD2, AT1G09807,
AT1G78310, GSTU19, AT1G78410, AT1G78460, AT1G78480, CYP708A3, TBL42, AT1G78820, CAMS1, OCT2, ALDH5F1, ALIS5, AT1G79570, AT1G09903, RFO1, NUDT3, NADP-ME4, DTA4, AT1G80450, NHO1, AT1G09977, AT1G80520, AT1G80530, PAP1, AT2G01379,
AT2G03945, HB17, MPK17, AT2G01560, SGR5, GAD4, AT2G02060, PSKR1, PP2-B1, AT2G02400, AT2G02410, AT2G02515, UTR1, AT2G04335, GSTF3, AT2G04435, U2.10b/12, AT2G03280, AT2G03290, MIR398a, AT2G03505, SOT12, RGF8, AT2G04378, AT2G04390,
AT2G04400, GRP3S, AT2G05910, OPR3, AT2G05075, AT2G07180, AT2G11205, CRCK3, AT2G13665, SERK5, AT2G14080, PR1, VSR4, VSR3, APK, AT2G14860, AT2G14870, AT2G14878, KCS8, AT2G06365, FUT4, UGT73B4, AT2G06475, AT2G06485, AT2G15830,
MEE14, HB1, AT2G16230, AT2G16240, AT2G16245, AT2G06615, AT2G16340, AT2G16365, AT2G06635, ROC3, AT2G16900, AT2G17110, LYM2, Kin3, CPK6, AT2G06855, AT2G06865, RHA3A, P4H5, AT2G17740, MCA2, AT2G07025, AT2G07045, bZIP2, PPa2,
AT2G18240, HB24, SDH1-2, LCV3, AT2G18750, AT2G19130, AT2G19160, AT2G07165, FRK1, AT2G19460, ACO1, KEA4, AT2G07255, GC1, AT2G19960, AT2G20142, AT2G20562, EPF1, pEARLI4, GRP2B, AT2G21180, AT2G21185, AT2G21187, AT2G07375, AT2G07385,
AT2G07445, MEE3, AT2G21780, SR1, UBP4, AT2G22320, AT2G22420, AGP2, AT2G22880, WRKY15, AT2G07900, ACL, AT2G23690, AT2G23820, AT2G24170, AT2G24205, AT2G07990, AT2G07995, AT2G24550, AT2G24693, AT2G25125, AT2G25215, CCP3, AT2G25250, AT2G25297,
RLP20, AT2G25482, AT2G25520, PAPS2, AT2G25870, AT2G26160, CYP711A1, AT2G26190, GP ALPHA 1, AT2G26380, AT2G26440, UGT76D1, AR781, PLA2A, AT2G27080, AT2G27090, SE, LCR9, AAO3, AT2G27229, AT2G27320, AT2G08195, AT2G27389, AT2G27390, AT2G27500,
AT2G27660, AT2G28140, LOG1, AT2G28755, UXS6, AT2G28770, PUB12, GLR2.9, GLR2.8, AT2G29340, GSTU4, CTF2B, UGT71D1, CYP5, NDA2, AT2G30020, ASL5, UGT87A2, WRKY25, U2B'', OFP17, TPP, AT2G30600, AT2G30720, AT2G30730,
GSTF9, GSTF10, ORP1A, AT2G31130, AT2G31345, ADS2, AT2G31730, AT2G31800, AT2G31810, PARG2, TEJ, SOBIR1, AT2G31990, AT2G32110, PTAC18, AT2G32190, FRS2, AT2G32340, AT2G32450, VAMP725, AT2G32760, PHT1;5, AT2G33051, RLP27, SAR1,
AT2G33170, AT2G33205, AT2G33350, AT2G33390, GLTP1, CPL3, LYK5, CRL2, AT2G33685, AT2G33690, PP2CG1, PHO2, AT2G08620, AT2G08625, AT2G33780, AT2G08640, AT2G33847, AT2G33920, AT2G33930, AT2G33940, AT2G34355, AT2G34580, PTAC12, MEE25, EDA3,
ATL9, XEG113, AT2G08740, AT2G08745, AT2G35658, AT2G35680, ACX5, OWL1, AT2G35900, AT2G35910, PUB23, ABI5, AT2G36280, AT2G36325, AT2G36330, AT2G08790, AT2G36410, AT2G36440, AT2G36470, RPL24A, RAX2, AT2G37140, RPS5B, ABCG33, ZAT11,
AT2G37440, TBL15, AT2G08885, AtIPCS2, AT2G08895, AT2G37950, AT2G08930, APD1, CIPK22, AT2G38550, AT2G08975, AT2G38646, MVD1, AT2G38740, AT2G38790, ERO2, AT2G39040, AT2G39170, ATATH8, LOJ, AT2G09040, AT2G39360, AT2G39390, AT2G39400, AT2G39410,
AT2G39420, MTP11, RPL23AA, AT2G39490, AT2G39500, AT2G39530, AT2G39540, AT2G39670, AT2G09060, AT2G09070, AT2G09075, MIR8121, CYT1, AT2G39860, AT2G39960, EIF2, AT2G40110, AT2G40113, AT2G40200, AT2G09140, AT2G40270, DREB2C, CTEXP, WRKY55, AT2G40820,
AT2G40860, CYSA, AT2G40980, AT2G41082, AT2G41090, AT2G09220, TCH3, AT2G09225, AT2G41105, CAM2, AT2G41178, SSL2, AT2G41342, AUG1, AT2G09295, NTRC, AT2G41730, AT2G41790, AT2G41835, GK-1, AT2G41980, AT2G41990, AT2G09370, AT2G42330, AT2G42360,
PPC2, AT2G09395, AT2G42690, AT2G42700, PP5.2, AT2G42955, AT2G09410, AT2G09425, AT2G43160, AT2G43375, AT2G43386, AT2G09475, TI2, CHI, AT2G43610, AT2G44010, ARL, AT2G44220, AT2G44230, AT2G44290, ATCS, AT2G44380, BGLU29, BGLU17, AT2G09530,
COX10, AT2G44578, AT2G44600, AT2G44670, AT2G09540, UCC2, AT2G44820, ZPR1, AT2G45590, TCP9, BAP2, LRB1, AT2G46320, AGP16, AT2G46380, AT2G46494, PI4K GAMMA 4, AT2G46520, ARF11, AT2G46535, AT2G46735, PSI-P, AT2G46940, AT2G09780, ABCB4,
AT2G47010, SDR5, AT2G47150, AT2G47210, DUF6, AT2G47245, WRKY23, AT2G47390, CP12-1, MYB12, AT2G47485, NDT1, AT2G47890, AT2G48000, RKF3, AT3G01060, ENODL16, WRKY58, HYP1, AT3G01190, AT3G01202, HIR2, AT3G01329, AT3G01331, AT3G01323,
AT3G01324, AT3G01035, AT3G01475, HB-1, LSF1, AT3G01513, AT3G01760, AT3G01055, AT3G01820, AT3G01830, WRKY45, AT3G02010, RGF7, AT3G02270, AT3G02450, AT3G02460, SAMDC, GRF7, STE1, AT3G02750, PFA-DSP3, AT3G01165, AT3G02840, AT3G02910, AT3G03000,
AT3G01235, NPC5, AT3G03560, AT3G03570, AT3G01295, AT3G01305, AT3G01315, AT3G03680, AT3G03852, AT3G04010, AT3G04020, AT3G04210, SEC, AT3G04250, AT3G04300, AT3G04360, PDLP4, AT3G04545, EIN4, AT3G04590, AT3G04600, ANX1, AT3G04700, TPR10, RALFL21,
SWP, AT3G01595, AT3G05050, ATL6, AT3G05230, AT3G01625, AT3G05350, RLP30, AT3G05390, AT3G05400, AT3G05440, RAD9, RALFL22, AT3G01655, TOPP9, RPL18, RLP32, AT3G05746, TRM6, AT3G01765, AT3G05900, LUL4, AT3G06145, SAC3B, P4H2,
TLP9, AT3G01855, SFR2, RWA2, PAPS3, AT3G06880, AT3G06890, LCR43, AT3G07010, RPM1, GSL10, AT3G07170, AT3G07195, AT3G07200, RABA5b, AT3G07450, AT3G01995, AT3G07510, AT3G07580, AT3G07590, AT3G07760, iPGAM2, AT3G08600, AT3G08680, S6K2,
AT3G08870, AT3G08880, AT3G09010, AT3G09040, AT3G09050, AT3G09140, HY2, PLL3, EXO70H4, PIP5K9, AT3G10020, SCPL49, AT3G10415, SPD1, NAC052, VPS60.1, GalAK, RHS12, AT3G10720, AT3G10815, AT3G10820, AT3G10915, MSD1, AT3G10930, AZG1,
RLP35, AT3G11320, UGT76B1, FLA18, SYP121, AT3G11825, AT3G11850, AT3G11860, BUG22, AT3G12320, ELC, AT3G12410, HCHIB, FYD, AT3G12620, SAP5, NANA, AT3G02585, AT3G12730, ALIS1, AT3G02605, BRG3, AT3G13000, AT3G13030, NiaP,
AT3G13120, AT3G13130, AT3G13310, PA200, AT3G13335, AT3G02705, AT3G13433, DIN4, AT3G13560, AT3G13610, RHD3, AT3G13880, AT3G13950, AT3G02825, NF-YA6, CAX9, AT3G02855, HAOX1, AT3G14140, AT3G14200, GLIP4, RAP2.2, AT3G14280, AT3G14880, AT3G15115,
AT3G15200, PPI2, AT3G15351, AT3G15356, AT3G15358, UBC25, SDE5, AT3G03125, AT3G15518, AT3G15640, CES101, AT3G16175, EMB2083, AT3G16300, JAL34, UGT88A1, AT3G16525, AT3G16530, AT3G16712, ATL2, AT3G16780, AT3G16800, AT3G16940, AT3G03415, AT3G03425,
AT3G03445, TAS3, AT3G03495, CNBT1, PAP17, AT3G17920, AT3G03615, BGLU44, NRPD2B, PEX3-1, AT3G03675, ATSYTF, ASPG1, AT3G18580, ENODL5, AT3G18640, AT3G03745, MKS1, PUB29, AT3G18915, AT3G18930, AT3G18950, AT3G19030, PUB25, ATCAD4,
AT3G03825, ZF2, BUB3.1, AT3G19610, AT3G19613, AT3G19615, AT3G19660, AT3G19663, AT3G03875, AT3G19690, STP4, AT3G20610, AT3G20640, EIN3, NEK5, BBX32, 4CL5, ABCC8, GLTP3, AT3G21305, AT3G21620, CERK1, AT3G21650, AT3G21680, SGP2,
AT3G21710, AT3G21755, AT3G22030, AT3G04245, AT3G22160, IQD5, AOX1A, AT3G22410, OASA2, AT3G22810, AT3G22845, NRPD7, AT3G22910, RLP36, AT3G23122, AT3G23123, LCR39, TDR1, AT3G23255, AT3G23480, AT3G04475, AT3G23840, AT3G24190, AT3G24460, AT3G04685,
AT3G24506, AT3G24508, AT3G24518, CLE41, ICK3, AT3G04895, AGC2-1, AT3G25400, AT3G25597, AT3G25600, AT3G25610, BHLH32, AT3G25715, AT3G25716, NIMIN-2, AT3G26020, AT3G26050, RGS1, CYP71B3, AT3G26395, EIF4B1, AT3G05025, AT3G05045, AT3G26930, MUB4,
TCP20, AT3G27150, G6PD5, AT3G27330, AT3G27340, AT3G05265, AT3G27520, ATN1, AT3G28193, GATL10, AT3G28450, AT3G28580, AT3G28850, AIG2, AT3G28940, AT3G29034, SDR4, EXO70E1, AFP3, AT3G29970, AT3G06295, AL3, AT3G43420, AT3G43430, AT3G44100,
CAF1a, AT3G44261, NAC061, AT3G06785, AT3G44630, AT3G44718, FAMT, AT3G44950, AT3G45330, AT3G45638, MPK3, AT3G45645, NAXT1, PHOT1, ADF2, HRS1, AT3G46110, AT3G46280, AT3G46370, PUB13, ACT12, AT3G07435, AT3G46540, AT3G46600, RTFL4,
AT3G46680, AT3G46690, AT3G46920, AT3G46930, PHT4;3, AT3G46990, AT3G07635, AT3G47090, AT3G47100, AT3G47160, AT3G07655, AT3G07665, PHS1, AT3G47550, TCP14, SRO4, AT3G47800, ALDH2B4, AT3G48180, AT3G48208, AT3G48209, CYP71A22, AT3G48450, CXE12, CXE13,
AT3G48710, GSA2, AT3G48760, MAPR3, MYB45, PRXCA, AT3G49200, AT3G49210, AT3G49370, NAC062, AT3G49540, AT3G49610, AT3G49790, AT3G49796, CYCD3;3, AT3G50130, AT3G50140, AT3G50160, AT3G50210, HR3, DWF4, IDD2, GATL2, COR413-PM2, BCS1,
AT3G08170, ZAR1, RTH, AT3G51050, AT3G51210, AT3G51330, AT3G51360, AT3G51440, AT3G51950, AT3G52060, AT3G52070, PUB22, AT3G52480, AT3G52500, AT3G52520, AT3G52742, AT3G52748, MDAR1, KIPK, CYP76G1, AT3G53170, NodGS, GCP4, AT3G53770, AT3G54000,
AT3G54120, AT3G54200, EP3, AT3G08405, AT3G54500, AT3G54510, TSA1, AT3G54680, PHT1;7, CDT1B, PUB14, pPLAIIIbeta, ABCG17, EXO70H1, AT3G55410, PBL1, AT3G55470, AT3G55550, AT3G55677, AT3G55790, AT3G55840, SZF1, CSLA14, AT3G56050, AT3G56480,
HIT3, AT3G56590, U2.6, CAM3, AT3G57020, AT3G08815, ARR9, AT3G08835, AT3G57070, AT3G57110, BG1, AT3G57280, ACA11, AT3G08905, AT3G57400, AT3G57465, AT3G57480, AGP23, AT3G57700, AT3G57750, AT3G57790, AT3G57800, SCE1, AT3G57960, AT3G58200,
AT3G58270, TTL4, AT3G58670, MBF1B, AT3G59210, AT3G59300, IQD13, AT3G09315, SPL12, BGLU27, AT3G60150, AT3G60180, DL1E, AT3G60200, AT3G60260, AT3G60328, HA7, AT3G60370, HAT3, AT3G60520, CYCP3;2, AT3G09475, AT3G60966, CYP76C7, NTMC2T4,
PP2-A13, HDG1, AT3G61198, MYB17, AT3G61280, TRM14, CYSC1, SYP73, AT3G61560, AT3G61610, CRF6, AT3G09675, AT3G61670, DL1B, AT3G61770, AT3G61960, AT3G62000, IAA30, AT3G62120, LCD, AT3G09755, AT3G62200, AT3G62840, EDL3, AT3G63070,
RRF, PLP9, TTA2, AT3G63510, AT4G00200, AT4G00300, PIP1;4, AT4G00500, AT4G00520, DGD2, NAD-ME2, AT4G00700, SK32, AT4G00840, GIF3, AT4G00955, CRK41, CNGC13, AT4G01090, BPS3, MPK4, NTM1, NAC069, EXPA17, AT4G01700,
AT4G01703, AT4G03985, WRKY47, RGXT2, NFU1, AT4G04035, GPAT3, AT4G01960, SYP42, AT4G02200, AT4G02320, AT4G04115, AT4G02360, AT4G02370, AT4G02410, XT2, GSTF2, AT4G02540, AT4G02550, AT4G02555, AT4G04205, AT4G03020, BSL1, AT4G03113, AT4G03260,
AT4G03340, AT4G04535, SRF3, AT4G04625, TPC1, RLP46, PMP22, AT4G04965, SFR6, AT4G04925, AT4G04972, FBS3, PSBQ-2, AT4G07820, AT4G05545, MEKK3, SUB1, EXO, FBW2, AT4G09130, AT4G09160, AT4G10220, AT4G10360, AT4G10613, AT4G05810,
AT4G10730, AT4G10970, NDPK3, RHA1A, AT4G11450, CRK31, CRK32, AT4G11521, AT4G05905, AT4G11680, AT4G11690, AT4G05920, PLDGAMMA1, AT4G11860, ARCK1, CCS52A2, AT4G12065, AT4G12070, SEC1B, CYP706A4, LCR37, AT4G13180, RTFL12, ATCSLA15, IIL1,
AT4G13550, MIR857, PRR2, AT4G06160, RLP50, HOG1, RALFL31, AT4G13955, AT4G14190, PDS3, RHF1A, AT4G14370, ACD6, AT4G14450, AT4G14615, APS3, AT4G14819, AT4G15120, ABCG42, AT4G06295, BBX30, SNOR37-2, AT4G15260, AT4G15270, RTL1,
AT4G15563, AT4G15620, AT4G15630, AT4G16141, AT4G16150, NRPB9B, AT4G16270, AT4G06390, AT4G16540, PLA-I{beta]2, RPP4, AT4G16880, AT4G17215, AT4G17260, AT4G17280, NS1, ERF6, GATA26, AT4G17612, CBL1, AT4G17660, UBP20, AT4G17950, AT4G17960, PUP8,
PUP10, AT4G18250, WAVE5, AT4G18630, BIN2, RLP51, RABA1d, BEH3, AT4G06855, AT4G18900, AT4G06895, AT4G19440, AT4G19720, LCR38, AT4G06935, AT4G19970, GALS3, AT4G20250, PCAP1, AT4G20930, AT4G20935, AAT1, ZAC, RK3, B120,
FMN/FHY, AT4G21570, BGLU47, MSRB7, MSRB9, AT4G21903, sks4, WRKY31, AT4G22470, AT4G22530, APT3, TPPG, AT4G22620, AT4G22754, AT4G22755, AT4G22860, LDOX, PGR5-LIKE A, AT4G22980, AT4G23015, AT4G07110, CRK5, CRK8, CRK13, CRK14,
EMB1290, CRK18, CRK19, U1.2, AT4G23420, Tic32-IVa, AT4G23460, AT4G23470, AT4G07135, U1.12p, SGT1A, AT4G23610, DIR6, AT4G23740, WRKY53, LACS4, AT4G23860, AT4G23885, NLP7, TRE1, AT4G07235, AT4G07240, ALL1, AT4G24090, AT4G24160,
AT4G07250, WRKY7, AT4G24290, AT4G07260, AT4G24370, AT4G24380, UBP16, AT4G24565, DIC2, AT4G24630, NBR1, AT4G07285, AT4G25020, AT4G25030, AT4G07345, AT4G25160, SHB1, SAP10, AT4G25390, AT4G07385, CBF2, AT4G07395, DREB1A, SLK1, AT4G25690,
GPP1, AT4G25890, AT4G25900, MEK1, BGAL12, PFK3, emb1027, AT4G26380, VTC2, AT4G26950, AT4G27280, AT4G27415, AT4G27652, MTM1, AT4G28085, AT4G28150, AT4G28160, AT4G28340, AT4G28350, AAC3, A7, ABCB23, IAA11, YUC8, AT4G29030,
AT4G29090, PFK1, AT4G29440, AT4G29610, AT4G08205, AT4G29700, AT4G29710, CKX4, AT4G29780, MKK2, AT4G30150, ATR2, AT4G30240, XTH19, AT4G30390, AT4G08385, AT4G31020, AT4G31030, AT4G31408, AT4G31410, CYP83B1, WRKY11, AT4G31875, CYP82C3, AT4G31960
